GO term: etioplast
Species: Arabidopsis thaliana
Database: Gene Ontology annotations
Description: A plastid arrested in the development of chloroplasts from proplastids due to absence of light or low light conditions.
Identifier: GO:0009513
Parent terms: is a plastid
Child terms with annotated genes: etioplast envelope (5)
Aspect: cellular component
Evidence codes: IBA biological aspect of ancestor; IDA direct assay; IEA electronic annotation

Genes annotated directly (3):
- GGPS3 (geranylgeranyl pyrophosphate synthase 3): located in, IDA PMID:10759500
- PAC (pale cress protein (PAC)): is active in, IBA | located in, IDA PMID:10350211; IEA
- GGPS1 (geranylgeranyl pyrophosphate synthase 1): located in, IDA PMID:10759500

Further genes annotated to more specific terms (5):
AT1G20816 AT1G45170 AT1G76405 AT5G42960 OEP16-1
